# kininogen binding

Organism: Canis lupus familiaris
Source: Gene Ontology annotations
Aspect: molecular function
Evidence codes: IEA electronic annotation

Binding to a kininogen, a kinin precursor.

Genes annotated directly (1):
- C1QBP (complement C1q binding protein): enables, IEA

Identifier: GO:0030984
Parent terms: is a protein binding
